Organism: Drosophila melanogaster
Source: TFLink, small- and large-scale evidence

Targets (11):
erm, CG7737, CG31871, px-RC, CG17075, Rrp1, gammaTub23C, px, Fkbp14, RpS27, Nup37

Transcription factor: E(spl)mbeta-HLH (Enhancer of split mbeta, helix-loop-helix)
